Abnormality of aortic arch
Homo sapiens, DisGeNET, all sources

UMLS: C3163801
Class: Finding

Score 0.1 to 0.3 (13):
ARVCF, COMT, GBA1, GP1BB, RREB1, TBX1, HIRA, UFD1, BRPF1, SEC24C, PIGN, MCTP2, JMJD1C
